Organism: Mus musculus
Source: TFLink, small- and large-scale evidence

Targets (1):
Mmp1a

Transcription factor: Znf410 (zinc finger protein 410)
